multiple epiphyseal dysplasia with myopia and deafness
Homo sapiens, Rat Genome Database disease ontology annotations

A syndrome characterized by typically mild epiphyseal dysplasia, progessive myopia, retinal thinning, crenated cataracts, conductive deafness and brachydactyly that has material basis in heterozygous mutation in the COL2A1 gene on chromosome 12q13.11.

Identifier: DOID:0111348
Synonyms: EDMMD; multiple epiphyseal dysplasia, Beighton type; multiple epiphyseal dysplasia-myopia-deafness syndrome; multiple epiphyseal dysplasia with myopia and conductive deafness
Parent terms: is a autosomal dominant disease; is a myopia; is a multiple epiphyseal dysplasia; is a syndrome; is a Conductive Hearing Loss
Evidence codes: EXP inferred from experiment; IAGP association of genotype and phenotype

Genes annotated directly (1):
- COL2A1 (collagen type II alpha 1 chain): EXP from CTD; IAGP from OMIM; IAGP from ClinVar PMID:11668615; 10 more
